epithelial cell proliferation involved in renal tubule morphogenesis
Sus scrofa, Gene Ontology annotations

Any epithelial cell proliferation that is involved in renal tubule morphogenesis.

Identifier: GO:2001013
Parent terms: is a epithelial cell proliferation; part of renal tubule morphogenesis
Aspect: biological process
Evidence codes: ISS sequence or structural similarity

Genes annotated directly (1):
- MEF2C (myocyte enhancer factor 2C): involved in, ISS
